# CH domain binding

Organism: Canis lupus familiaris
Source: Gene Ontology annotations
Aspect: molecular function
Evidence codes: IEA electronic annotation

Binding to a calponin homology protein domain, a domain of 100 residues that occurs in signaling and cytoskeletal proteins.

Genes annotated directly (1):
- SMTNL1 (smoothelin like 1): enables, IEA

Identifier: GO:0051401
Synonyms: calponin homology domain binding
Parent terms: is a protein domain specific binding
